NAD-dependent deacetylase sirtuin (SIRT)
Therapeutic Target Database, patented-recorded target

Synonyms: NAD+-dependent deacetylase SIRT

Drugs by highest clinical status
Patented: PMID25435179-Compound-WO2012006391H3K9TSu (inhibitor); PMID25435179-Compound-WO2014110399Splitomycin (inhibitor); Quinoline derivative 19 (inhibitor); Quinoline derivative 18 (inhibitor); PMID25435179-Compound-WO2013059594(IV) (inhibitor); Quinoline derivative 20 (inhibitor); PMID25435179-Compound-WO2013059594(III) (inhibitor); H3K7T (inhibitor); PMID25435179-Compound-EP20142759295NP-1 (inhibitor); PMID25435179-Compound-US2012165330(I) (inhibitor); PMID25435179-Compound-WO2013059587(VI, 2nd set) (inhibitor); PMID25435179-Compound-WO2013059587(V, 1st set) (inhibitor); Triazolo[4,3-b]pyridazine derivative 1 (inhibitor); PMID25435179-Compound-WO2012149608USYDS1 (inhibitor)
